ClinVar Gene-Phenotype Associations
Organism: Homo sapiens
Source: Harmonizome
SNP-phenotype associations curated by ClinVar users from various sources

Glycogen storage disease, type VII: PFKM
  OMIM mapping confirmed by DO. [SN]. (Human Disease Ontology, DOID_11721)
Inclusion body myopathy with early-onset paget disease with or without frontotemporal dementia 3: HNRNPA1
Hereditary cancer-predisposing syndrome:Erythrocytosis, familial, 2: VHL
Optic atrophy 7: TMEM126A
Primary ciliary dyskinesia 23: ODAD2
Deafness, autosomal recessive 23: PCDH15
Bardet-Biedl syndrome 1: BBS1
Dyggve-Melchior-Clausen syndrome: DYM
Cardiomyopathy, dilated, with woolly hair, keratoderma, and tooth agenesis: DSP
Kallikrein, decreased urinary activity of: KLK1
Mitochondrial DNA depletion syndrome 2: TK2
Fish-eye disease: LCAT
  Fish eye disease (FED) is a form of genetic LCAT (lecithin-cholesterol acyltransferase) deficiency (see this term) characterized clinically by corneal opacifications, and biochemically by significantly reduced HDL cholesterol and partial LCAT enzyme deficiency. (Orphanet Rare Disease Ontology, Orphanet_79292)
Congenital heart disease, multiple types, 2: TAB2
Lewy body dementia: SNCA, SNCB
  A dementia and a synucleinopathy that is characterized by the development of abnormal proteinaceous (alpha-synuclein) cytoplasmic inclusions, called Lewy bodies, throughout the brain that results in progressive decline in mental abilities. (Human Disease Ontology, DOID_12217)
Fuhrmann syndrome: WNT7A
Blood group, gerbich system: GYPC
Lhermitte-Duclos disease: PTEN
Peroxisome biogenesis disorder 8A: PEX16
Glycosylphosphatidylinositol deficiency: PIGM
Hyperpigmentation, familial progressive, 2: KITLG
Limb-girdle muscular dystrophy, type 1F: TNPO3
Deafness, autosomal recessive 102: EPS8
Mitochondrial complex III deficiency, nuclear type 5: UQCRC2
Sucrase-isomaltase deficiency: SI
Hypermethioninemia with s-adenosylhomocysteine hydrolase deficiency: AHCY
  An amino acid metabolic disorder that involves an excess of the amino acid methionine, in the blood. This condition can occur when methionine is not broken down properly in the body. (Human Disease Ontology, DOID_0050544)
Baraitser-Winter Syndrome 2: ACTG1
Immunodeficiency 16: TNFRSF4
Epileptic encephalopathy, early infantile, 23: DOCK7
Spinocerebellar ataxia autosomal recessive 5: ZNF592
Shprintzen syndrome: TBX1
  A chromosomal disease that has_material_basis_in deletion polymorphisms at chromosome location 22q11 and is characterized by variable developmental problems and schizoid features. (Human Disease Ontology, DOID_12583)
